Set: PMC6697957 F1
Species: Homo sapiens
Database: Enrichr library PFOCR Pathways 2023
Study: PMC6697957
Set type: genes read from a pathway figure of a published paper
Resource: https://pfocr.wikipathways.org/

Genes (10):
ACAN, ADAMTS5, APC, FRZB, LRP5, MMP3, RUNX2, SOST, SOX6, SOX9
